microRNA set: primary miRNA processing
Species: Homo sapiens
Database: miEAA, miRPathDB GO Biological process mature

microRNAs (8):
- hsa-miR-145-5p
- hsa-miR-15b-5p
- hsa-miR-18a-5p
- hsa-miR-200a-3p
- hsa-miR-205-5p
- hsa-miR-323a-3p
- hsa-miR-624-3p
- hsa-miR-652-3p
